Phenotype: abnormal osteocyte morphology
Species: Mus musculus
Database: Mouse Genome Informatics, Mammalian Phenotype annotations of single-gene genotypes
Description: any structural anomaly of a mature osteoblast that has become embedded in the bone matrix (osteoid) in a small cavity called lacuna and that extends cytoplasmic (dendritic) processes away from the cell body toward other osteocytes and neighboring cells in small channels called canaliculi
Identifier: MP:0008753
Parent terms: is a abnormal osteoblast morphology; is a abnormal osteocyte lacunocanalicular system morphology
Child terms with annotated genes: abnormal osteocyte number (7); abnormal osteocyte dendritic process morphology (3); abnormal cementocyte morphology (1)

Genes whose perturbation gives this phenotype (8):
- Naca (nascent polypeptide-associated complex alpha polypeptide): Naca<tm1.1Star>/Naca<tm1.1Star> PMID:19884350
- Fndc5 (fibronectin type III domain containing 5): Fndc5<tm1.1Brsp>/Fndc5<tm1.1Brsp> PMID:30550785
- Dmp1 (dentin matrix protein 1): Dmp1<tm1Mis>/Dmp1<tm1Mis> PMID:17033621
- Col1a1 (collagen, type I, alpha 1): Col1a1<tm1Jae>/Col1a1<tm1Jae> PMID:11032854
- Csf1 (colony stimulating factor 1 (macrophage)): Csf1<tm1.2Sabw>/Csf1<tm1.2Sabw> PMID:21958845
- Csf1r (colony stimulating factor 1 receptor): Csf1r<tm1Ers>/Csf1r<tm1Ers> PMID:15312244
- Gnptab (N-acetylglucosamine-1-phosphate transferase, alpha and beta subunits): Gnptab<tm1Kkol>/Gnptab<tm1Kkol> PMID:24127423
- Lrp4 (low density lipoprotein receptor-related protein 4): Lrp4<tm1.1Pg>/Lrp4<tm1.1Pg> PMID:28477420

Further genes annotated to more specific terms (7):
- Col1a2 (collagen, type I, alpha 2)
- Cxxc5 (CXXC finger 5)
- Ifngr1 (interferon gamma receptor 1)
- Klf10 (Kruppel-like transcription factor 10)
- Notch3 (notch 3)
- Sost (sclerostin)
- Suco (SUN domain containing ossification factor)
